adult fruitless pIP-e (female) neuron
Drosophila melanogaster, Alliance of Genome Resources curated wild-type expression

Adult female fruitless neuron that develops from neuroblast DL1 (CP2) (Ren et al., 2016) and has its cell body in the posterior inferior protocerebrum (Cachero et al., 2010). There are approximately 20 of these cells per hemisphere (Ren et al., 2016).

Identifier: FBbt:00110487
Synonyms: female pIP-e neuron
Parent terms: is a adult fruitless pIP-e neuron; part of female organism

Genes expressed here (3):
- elav (embryonic lethal abnormal vision): (adult stage, in situ reporter) PMID:27855059
- fru (fruitless): (adult stage, in situ reporter) PMID:27618265; (adult stage, in situ reporter) PMID:20832311; 1 more
- dsx (doublesex): (adult stage, in situ reporter) PMID:20305646; (adult stage, in situ reporter) PMID:27855059; 1 more
